# unsaturated fatty acid biosynthetic process

Organism: Arabidopsis thaliana
Source: Gene Ontology annotations
Aspect: biological process
Evidence codes: IBA biological aspect of ancestor; IEA electronic annotation; IMP mutant phenotype; TAS traceable author statement

The chemical reactions and pathways resulting in the formation of an unsaturated fatty acid, any fatty acid containing one or more double bonds between carbon atoms.

Genes annotated directly (12):
- AT1G06360 (Fatty acid desaturase family protein): acts upstream of or within, IMP PMID:33890667 | involved in, IBA; IEA
- AT1G62190 (Kua-ubiquitin conjugating enzyme hybrid localization domain-containing protein): involved in, IBA
- AT2G22890 (Kua-ubiquitin conjugating enzyme hybrid localization domain-containing protein): involved in, IBA
- AT3G02610 (plant stearoyl-acyl-carrier desaturase family protein): acts upstream of or within, IMP PMID:27681170 | involved in, IMP PMID:27681170
- AT5G16230 (Plant stearoyl-acyl-carrier-protein desaturase family protein): acts upstream of or within, IMP PMID:27681170 | involved in, IMP PMID:27681170
- FAB1 (fatty acid biosynthesis 1): acts upstream of or within, TAS PMID:12068126
- FAD3 (fatty acid desaturase 3): acts upstream of or within, IMP PMID:8102138 | involved in, IBA; IEA
- FAD5 (fatty acid desaturase 5): acts upstream of or within, IMP PMID:8754681 | involved in, IBA; IEA
- FADA (fatty acid desaturase A): acts upstream of or within, IMP PMID:17796728 | involved in, IBA
- HPT1 (homogentisate phytyltransferase 1): acts upstream of or within, IMP PMID:18314499
- OST1 (Protein kinase superfamily protein): acts upstream of or within, IMP PMID:20200070
- SSI2 (Plant stearoyl-acyl-carrier-protein desaturase family protein): acts upstream of or within, TAS PMID:16306139

Genes annotated directly: involved in, IBA; IEA (7):
ADS1 ADS2 ADS4 AT1G06090 AT1G06100 AT1G06120 AT3G15870

Genes annotated directly: involved in, IEA (4):
- FAD6 (fatty acid desaturase 6)
- FAD7 (fatty acid desaturase 7)
- FAD2 (fatty acid desaturase 2)
- FAD8 (fatty acid desaturase 8)

Further genes annotated to more specific terms (3):
- AT5G42150 (Glutathione S-transferase family protein)
- RD20 (Caleosin-related family protein)
- DOX1 (Peroxidase superfamily protein)

Identifier: GO:0006636
Synonyms: unsaturated fatty acid anabolism; unsaturated fatty acid biosynthesis; unsaturated fatty acid formation; unsaturated fatty acid synthesis
Parent terms: is a fatty acid biosynthetic process; is a unsaturated fatty acid metabolic process
Child terms with annotated genes: prostanoid biosynthetic process (1); (R)-2-hydroxy-alpha-linolenic acid biosynthetic process (2)
